# Elg1 complex (ELG1-C)

Organism: Drosophila melanogaster
Source: FlyBase gene groups

Members (5):
CG8142, elg1, RfC3, RfC38, RfC4

Identifier: FBgg0000599
